Organism: Drosophila melanogaster
Source: FlyEnrichr library KEGG 2019
Set type: genes taking part in a curated pathway

Genes (16):
- Acat1 (Acetyl-CoA acetyltransferase 1)
- Acat2 (Acetyl-CoA acetyltransferase 2)
- Arc42 (Activator-recruited cofactor subunit 42)
- b (black)
- CG13377 (uncharacterized protein)
- CG4860 (uncharacterized protein)
- Echs1 (Enoyl-CoA hydratase, short chain 1)
- Gabat (gamma-aminobutyric acid transaminase)
- Gad1 (Glutamic acid decarboxylase 1)
- Hmgcl (3-Hydroxymethyl-3-methylglutaryl-CoA lyase)
- Hmgs (HMG Coenzyme A synthase)
- L2HGDH (L-2-hydroxyglutarate dehydrogenase)
- Mtpalpha (Mitochondrial trifunctional protein alpha subunit)
- SCOT (Succinyl-CoA:3-ketoacid CoA transferase)
- sro (shroud)
- Ssadh (Succinic semialdehyde dehydrogenase)

Set: Butanoate metabolism
